microRNA set: cell competition in a multicellular organism (GO:0035212)
Species: Homo sapiens
Database: miEAA, GO Annotations indirect mature

microRNAs (2):
hsa-miR-17-5p, hsa-miR-484
